Gene list: PMC7035007-medi-99-e19022-s001.docx-0-Up-regulated Differentially Expressed Genes uDEGs
Species: Homo sapiens
Database: Enrichr library Rummagene signatures
Study: PMC7035007
Set type: gene sets mined from supplementary tables of open-access papers
Resource: https://rummagene.com/

Labelled up (457):
IRAG1, PAPPA2, LYSMD4, NREP, PPP1R14A, COL4A2, SERPINB6, LY6K, RGS16, CCR10, ADGRL2, EGFLAM, STAT4, INA, HDAC9, PNP, RELT, RASSF7, RHOB, SELENOW, ZNF469, ADAMTS12, TNFAIP6, ID4, TET3,
PDGFA, ITGA8, PRSS2, LOXL3, TFPI2, SLC17A9, MTFP1, LIF, SUSD5, MEDAG, VTN, ZMAT1, MEX3B, PRSS3, FAM241A, KRT7, PLS3, MYOCD, ITGA7, ABCB9, DDX20, LPCAT2, KCNS2, TOR4A, FGF11,
SDC2, MGP, PDLIM5, KAZALD1, KIAA1671, SUSD2, STK39, SAMD12, ABCG2, PARP12, FRMD4A, ACAN, ERRFI1, NXPH4, PSMB9, TRIB3, FRY, RPL39L, SMAD3, BFSP1, KCNE4, IL17D, FXYD1, GSTT1, EDN1,
SLC12A6, RHPN2P1, CDH2, GPR155, KRT18, GPX3, MICAL2, BCL7A, CACNA2D1, AQP1, POLB, SYNGR2, RHOJ, MEI1, UCHL1, ACOT7, CDH6, TNFAIP3, P4HA1, P4HA2, SERTAD1, NAP1L3, PGK1, EPS8, HOXC9,
SIGLEC15, MCAM, CD320, MFAP3L, PCDH10, TMEM178B, CAMK1, LINGO1, BMP4, NHERF1, PRSS3P2, ENO2, BPGM, HYI, SLC29A2, PLPP7, NRXN3, SUGCT, TIAM1, AP1S3, SYT11, PTGS2, RNF215, PPP1R14C, RAB39B,
PHLDA1, PDE3A, SORBS2, CALCRL, SRGN, ITPR1, LMO2, GCA, LGI4, KCNE1, ITGA10, KBTBD8, DTX4, TGFBR1, PGM2, QSOX1, CARD10, BCAM, SLC45A1, TRPC4, ACTG2, ADAMTS2, TBC1D7, RRAD, IGF2BP1,
MYPN, CHCHD10, ADAM23, TRPT1, TIMP3, BCAT1, CAMK1D, ELN, DSTN, LNX2, ARRDC4, TNIK, NME3, COL14A1, STK38L, NOTCH3, WFDC1, MARK1, HAPLN3, STC2, DACT1, MARCHF3, SSR3, STAT1, TUSC3,
STBD1, PHLDA2, SNTB1, RAP1GAP2, ABCA7, NFATC2, NRXN2, NCOA7, THBD, TM4SF1, HES1, PTPRO, CCDC110, TXNDC17, MICB, ADGRF5, ARC, FZD4, TRIM47, TPI1, HMGA2, PLAT, ZNF423, PHLDB2, PLXDC1,
CD36, ADRA2C, FAM107B, UACA, CSPG4, ATP6V0B, AKAP12, INTU, RNF180, HFE, XRCC4, TMEM59L, DYNLT3, TNFSF15, CALHM5, SLC16A3, PROCR, FOXC2, S1PR5, PLA2G4A, MYCT1, RAB11FIP1, BIRC3, NFIL3, MYOZ2,
ADAM19, CD9, HSPB7, MAFK, SYNE3, TBX2, ARHGAP20, NTRK2, P3H2, AK4, NPAS1, MGAM, RPP25, COL15A1, EPHA2, EVI5, TRPC6, GGT5, ANKRD1, IL4R, APOLD1, CEACAM19, CD4, CTPS1, OLFML2B,
FAM43A, HOXC10, ITGA3, ARSJ, DBNDD2, KCNAB1, SFR1, ADAMTS7, STARD7, GATA6, COL5A1, OPCML, LYN, ANK3, PTPN3, CREB5, LRRC17, ATG4C, SERPINB2, ICAM5, HSPB2, CASP3, SVIP, MEOX2, PRKCH,
CA12, E2F7, DLX1, MSC, COL4A1, LGALS3BP, FBLIM1, BST1, IL17RE, CRYAB, TDG, BORCS6, PEAR1, TINAGL1, KLF9, CDK18, ADAMTS15, DMD, DPYSL4, PDLIM3, IGFN1, IGFBP7, ALDH2, COL18A1, RNF141,
CPE, FSTL3, LIPG, FOXS1, SCUBE3, PDXP, THEM6, BST2, MSX2, MAP3K1, ATF3, ODC1, FGF1, IL33R, LAMA1, GARRE1, ACTC1, KCTD16, ABCA3, SLC29A1, ICAM4, COXFA4L2, PVR, ID3, CXCL12,
TSPAN13, RNF121, CRIP2, SLC12A8, OTUD1, TFPI, COL4A5, NEMP2, MICA, F2R, GDF15, CYFIP2, NTN4, PENK, SPRY1, EPDR1, SIM2, FOXE1, TCF7L1, NANOS1, RAMP1, KRT33A, TRPV2, C1QTNF1, AK4P3,
TEK, BACH1, NPTX1, SHISA3, SLC25A4, SYNPO, TMEM200A, B3GNT2, SCAMP5, ATP7B, ULBP1, SHANK2, ANGPTL4, CDH1, PFKFB4, MCF2L, RGS4, FOXL1, PFKP, DLG3, LAPTM5, JAK3, SEZ6L2, PRKAR1B, RAB20,
PDIA5, WWP2, INHBA, OLR1, NID2, FGF5, DCLK1, ANTKMT, F2RL1, CDH13, NES, INO80C, DDIT4, ACTA2, PTK2, MMP16, PRDM16, ESM1, SIK1, BEX2, SLC12A2, CRIP1, KIAA1755, TRAF1, SH3BGRL2,
MAP2K1, AP3M2, MTSS1, SEC61G, ULBP3, PCDH9, WNT16, HBEGF, PRKAA2, PITPNM3, ATOH8, LGALSL, NCKAP5, SLC12A7, TMEM35A, PRSS1, RHPN2, TBC1D1, ARMC9, CDK5R1, NMNAT2, RASGRP1, COBLL1, NAT14, BNIP3,
EHD3, CORIN, SDSL, NLRP10, SEPTIN5, COL5A3, NRGN, CHSY3, ULBP2, GALNT1, SEMA6D, SYNM, KRT14, CGREF1, ENDOD1, RPL22L1, CYTIP, ISG15, AGPAT5, JAG1, ITIH5, ICAM2, TAGLN2, CSF2RB, LAMA5,
BEX1, ADAP1, SOBP, INKA2, MAP3K5, MAPRE2, LAPTM4B
